Organism: Sus scrofa
Source: Gene Ontology annotations
Aspect: molecular function
Evidence codes: IBA biological aspect of ancestor; IEA electronic annotation

Genes annotated directly (4):
- ESR1: enables, IEA
- ESR2: enables, IEA
- GPER1: enables, IBA; IEA
- PDE3A (phosphodiesterase 3A): enables, IEA

GO term: nuclear estrogen receptor activity
A nuclear receptor activity regulated by estrogen binding and modulating the transcription of specific gene sets transcribed by RNA polymerase II.
Identifier: GO:0030284
Parent terms: is a nuclear steroid receptor activity
